Organism: Homo sapiens
Source: Harmonizome dataset GO Biological Process Annotations 2025
Set type: biological process
Association: gene-biological process associations from curated gene annotations
Measurement: association by literature curation

Genes (16):
- AKAP9 (A-kinase anchoring protein 9)
- ARMH3 (armadillo like helical domain containing 3)
- CAMSAP2 (calmodulin regulated spectrin associated protein family member 2)
- CAMSAP3 (calmodulin regulated spectrin associated protein family member 3)
- EHD3 (EH domain containing 3)
- MAP2K1 (mitogen-activated protein kinase kinase 1)
- MAP2K2 (mitogen-activated protein kinase kinase 2)
- MAPK1 (mitogen-activated protein kinase 1)
- MAPK3 (mitogen-activated protein kinase 3)
- MYO5A (myosin VA)
- PDE4DIP (phosphodiesterase 4D interacting protein)
- RAB33B (RAB33B, member RAS oncogene family)
- RBSN (rabenosyn, RAB effector)
- STX18 (syntaxin 18)
- STX5 (syntaxin 5)
- USP6NL (USP6 N-terminal like)

Gene set: regulation of Golgi organization
Any process that modulates the frequency, rate or extent of Golgi organization. (Gene Ontology, GO_1903358)
Link: http://amigo.geneontology.org/amigo/term/GO:1903358
